Organism: Rattus norvegicus
Source: Gene Ontology annotations
Aspect: cellular component
Evidence codes: IEA electronic annotation; ISO sequence orthology

Genes annotated directly (1):
- Dynll2 (dynein light chain LC8-type 2): part of, IEA; ISO

GO term: myosin V complex
A myosin complex containing a dimer of class V myosin heavy chains and associated light chains; involved in intracellular transport. Myosin V is a dimeric molecule consisting of conserved motor domains followed by 6 IQ motifs which bind specific light chains and calmodulin. The tail domain is important for cellular localization and cargo binding and can be divided into an alpha-helical coiled coil region and a C-terminal globular region.
Identifier: GO:0031475
Parent terms: is a unconventional myosin complex
